# photosensitive trichothiodystrophy 2

Organism: Homo sapiens
Source: Alliance of Genome Resources disease annotations
Evidence codes: IAGP association of genotype and phenotype

A photosensitive trichothiodystrophy that has material basis in homozygous or compound heterozygous mutation in the ERCC3 gene on chromosome 2q14.3.

Associated genes (1):
- ERCC3 (ERCC excision repair 3, TFIIH core complex helicase subunit): implicated, IAGP PMID:9012405; IAGP

Identifier: DOID:0111869
Synonyms: TTD2
Parent terms: is a autosomal recessive disease; is a photosensitive trichothiodystrophy
